Organism: Drosophila melanogaster
Source: Gene Ontology annotations
Aspect: cellular component
Evidence codes: EXP inferred from experiment; HDA high-throughput direct assay; IBA biological aspect of ancestor; IDA direct assay; IEA electronic annotation; IPI physical interaction; ISS sequence or structural similarity; NAS non-traceable author statement

Genes annotated directly (60):
- 14-3-3zeta (14-3-3zeta): located in, EXP PMID:27015288; IEA
- Als2 (Amyotrophic lateral sclerosis 2): colocalizes with, IDA PMID:33683284
- Arf6 (ADP ribosylation factor 6): located in, IDA PMID:18039970
- arr (arrow): colocalizes with, IDA PMID:16530179
- asrij (asrij): located in, IDA PMID:22110713
- CG43345 (uncharacterized protein): located in, ISS
- CG6607 (uncharacterized protein): is active in, IBA | located in, IDA PMID:25453831
- ClC-c (Chloride channel-c): located in, IDA PMID:26098226
- Crag (Calmodulin-binding protein related to a Rab3 GDP/GTP exchange protein): located in, EXP PMID:18331716; IEA
- Culd (CUB and LDLa domain): located in, IDA PMID:26598556
- Delta (delta): located in, IDA PMID:14627723
- ed (echinoid): located in, IDA PMID:14627723
- fz2 (frizzled 2): colocalizes with, IDA PMID:16530179
- Gapvd1 (GTPase activating protein and VPS9 domains 1): located in, ISS; IEA
- Hap40 (Huntingtin-associated protein 40 kDa): is active in, IBA | located in, IPI PMID:35853002
- htt (huntingtin): located in, IPI PMID:35853002
- Khc-73 (Kinesin heavy chain 73): located in, IDA PMID:21169635
- Klp98A (Kinesin-like protein at 98A): colocalizes with, IDA PMID:26659188 | located in, IEA
- lqfR (liquid facets-Related): located in, IDA PMID:22043285
- N (Notch): located in, IDA PMID:14627723
- ninaE (neither inactivation nor afterpotential E): located in, IDA PMID:28507272
- Ocrl (Oculocerebrorenal syndrome of Lowe): located in, IDA PMID:21658948
- Pi3K59F (Phosphatidylinositol 3-kinase 59F): located in, IDA PMID:18474623
- PIP4K (Phosphatidylinositol 5-phosphate 4-kinase): located in, IDA PMID:28507272
- Rab14 (Rab14): is active in, IBA | located in, IDA PMID:24119134
- Rab18 (Rab18): located in, HDA PMID:22000105
- Rab21 (Rab21): is active in, IBA | located in, IDA PMID:22648168
- Rab5 (Rab5): colocalizes with, IDA PMID:12743108 | is active in, IBA | located in, NAS PMID:11136982; EXP PMID:12876219; IDA PMID:16137758; IDA PMID:18685079; 3 more
- Rab9 (Rab9): located in, IDA PMID:23322046
- Rbpn-5 (Rabaptin-5): is active in, IBA | located in, IDA PMID:24104056
- Rbsn-5 (Rabenosyn-5): located in, IDA PMID:18685079; IDA PMID:20534670
- RhoGAP68F (Rho GTPase activating protein at 68F): located in, IDA PMID:25617722
- Rubicon (rubicon): is active in, ISS
- rush (rush hour): is active in, IBA | located in, IDA PMID:22160599; IEA
- Sans (Scaffold protein containing ankyrin repeats and SAM domain): located in, IDA PMID:19270738
- Sara (Smad anchor for receptor activation): located in, IDA PMID:17110576; IEA
- scaf (scarface): colocalizes with, IDA PMID:20379222
- Snx16 (Sorting nexin 16): is active in, IBA | located in, IDA PMID:21464232
- Snx17 (Sorting nexin 17): is active in, IBA | located in, IEA
- Snx27 (Sorting nexin 27): is active in, IBA | located in, ISS; IEA
- Snx3 (Sorting nexin 3): is active in, IDA PMID:22041890
- spartin (spartin): located in, IDA PMID:23439121; IEA
- spdo (sanpodo): located in, IDA PMID:16113648
- Syx7 (Syntaxin 7): located in, IDA PMID:16258546; IDA PMID:18685079
- tkv (thickveins): located in, IDA PMID:22573823
- Tl (Toll): located in, IDA PMID:20921412
- Tsf2 (Transferrin 2): is active in, IBA | located in, IPI with Rab5 PMID:20935638
- Vha100-1 (Vacuolar H[+] ATPase 100kD subunit 1): located in, IDA PMID:20513768
- Vha55 (Vacuolar H[+]-ATPase 55kD subunit): located in, IDA PMID:16537648
- Vps16B (Vacuolar protein sorting 16B): located in, ISS; IEA
- Vps2 (Vacuolar protein sorting 2): colocalizes with, IDA PMID:23676709
- Vps35 (Vacuolar protein sorting 35): is active in, IDA PMID:22041890
- Vps45 (Vacuolar protein sorting 45): located in, IDA PMID:18685079
- Vps8 (Vacuolar protein sorting 8): located in, IDA PMID:27253064; IEA
- wash (washout): is active in, IBA | located in, IEA
- Wdfy2 (WD repeat and FYVE domain containing 2): is active in, IBA | located in, IEA
- wg (wingless): colocalizes with, IDA PMID:16530179
- wit (wishful thinking): located in, IDA PMID:22573823
- wls (wntless): located in, IDA PMID:18160348
- wus (wurst): located in, IDA PMID:17558392

Genes annotated directly: located in, IEA (11):
- CCDC53 (Coiled-coil domain containing 53)
- dor (deep orange)
- Gga (Golgi-localized, gamma-adaptin ear containing, ARF binding protein)
- CG2611 (uncharacterized protein)
- CG6005 (uncharacterized protein)
- SWIP (Strumpellin and WASH-interacting protein)
- Rab4 (Rab4)
- Snx6 (Sorting nexin 6)
- Strump (Strumpellin)
- car (carnation)
- EMC5 (ER membrane protein complex subunit 5)

Genes annotated directly: is active in, IBA (11):
- FAM21 (Family with sequence similarity 21)
- Hrs (Hepatocyte growth factor regulated tyrosine kinase substrate)
- IPIP (Inositol phosphatase interacting protein)
- Past1 (Putative Achaete Scute Target 1)
- sp3 (spermathreecae)
- TBC1D16 (TBC1 domain family member 16)
- Tsf1 (Transferrin 1)
- Tsf3 (Transferrin 3)
- VhaAC39-1 (Vacuolar H[+] ATPase AC39 subunit 1)
- VhaAC39-2 (Vacuolar H[+] ATPase AC39 subunit 2)
- Wdr81 (WD repeat domain 81)

Complexes and other annotated entities (1):
- Huntingtin-HAP40 endosomal complex: located in, IPI PMID:35853002

Further genes annotated to more specific terms (14):
- inaE (inactivation no afterpotential E)
- Hmt-1 (Heavy metal tolerance factor 1)
- Lamp1 (Lamp1)
- CG4080 (uncharacterized protein)
- nSyb (neuronal Synaptobrevin)
- CG6051 (uncharacterized protein)
- Snx21 (Sorting nexin 21)
- lt (light)
- mon2 (monensin sensitivity 2)
- Rab7 (Rab7)
- uif (uninflatable)
- Snx1 (Sorting nexin 1)
- hemo (hemotin)
- yl (yolkless)

GO term: early endosome
A membrane-bounded organelle that receives incoming material from primary endocytic vesicles that have been generated by clathrin-dependent and clathrin-independent endocytosis; vesicles fuse with the early endosome to deliver cargo for sorting into recycling or degradation pathways.
Identifier: GO:0005769
Parent terms: is a endosome
Child terms with annotated genes: early endosome membrane (27)
